Gene list: BCLAF1
Species: Homo sapiens
Database: Enrichr library huMAP
Set type: proteins that physically interact with the named protein or belong to its complex
Resource: http://proteincomplexes.org/

Genes (22):
ACIN1, FMR1, FXR1, LUC7L, MATR3, PNN, PPIG, RBM39, RNPS1, SPEN, SRRM2, SRSF1, SRSF11, SRSF3, SRSF5, SRSF6, SRSF7, SRSF8, THRAP3, TRA2B, U2AF2, VIRMA
